Organism: Saccharomyces cerevisiae S288C
Source: Saccharomyces Genome Database phenotype annotations

Genes whose perturbation gives this phenotype (1):
- CDC34 (SCF E2 ubiquitin-protein ligase catalytic subunit CDC34): overexpression, classical genetics PMID:11901211

Phenotype: metal resistance: increased (mercury dichloride)
Parent terms: is a metal resistance: increased
